Cell type: Embryonic stem cells
Species: Mus musculus
Database: PanglaoDB
Organ: Zygote
Germ layer: Epiblast

Canonical markers (58):
- Dppa3 (developmental pluripotency-associated 3)
- Trim28 (tripartite motif-containing 28)
- Cripto (cripto, EGF-CFC family member)
- Smad9 (SMAD family member 9)
- Dppa4 (developmental pluripotency associated 4)
- Piwil2 (piwi-like RNA-mediated gene silencing 2)
- Lef1 (lymphoid enhancer binding factor 1)
- Prom1 (prominin 1)
- Lifr (LIF receptor alpha)
- Sox2 (SRY (sex determining region Y)-box 2)
- Cd9 (CD9 antigen)
- Nr6a1 (nuclear receptor subfamily 6, group A, member 1)
- Ctnnb1 (catenin beta 1)
- Fbxo15 (F-box protein 15)
- Smad3 (SMAD family member 3)
- Pou5f1 (POU domain, class 5, transcription factor 1)
- Epcam (epithelial cell adhesion molecule)
- Gdf3 (growth differentiation factor 3)
- Pml (promyelocytic leukemia)
- Utf1 (undifferentiated embryonic cell transcription factor 1)
- Hes1 (hes family bHLH transcription factor 1)
- Kit (Kit proto-oncogene receptor tyrosine kinase)
- Klf4 (Kruppel-like transcription factor 4 (gut))
- Sox15 (SRY (sex determining region Y)-box 15)
- Itgb1 (integrin beta 1 (fibronectin receptor beta))
- Nanog (Nanog homeobox)
- Gjc1 (gap junction protein, gamma 1)
- Cdh1 (cadherin 1)
- Dnmt3b (DNA methyltransferase 3B)
- Stat3 (signal transducer and activator of transcription 3)
- Smad2 (SMAD family member 2)
- Pum2 (pumilio RNA-binding family member 2)
- Thy1 (thymus cell antigen 1, theta)
- Esrrb (estrogen related receptor, beta)
- Zfp42 (zinc finger protein 42)
- Itga6 (integrin alpha 6)
- Dppa2 (developmental pluripotency associated 2)
- Gjb1 (gap junction protein, beta 1)
- Zfx (zinc finger protein X-linked)
- Piwil1 (piwi-like RNA-mediated gene silencing 1)
- L1td1 (LINE-1 type transposase domain containing 1)
- Trim6 (tripartite motif-containing 6)
- Smad5 (SMAD family member 5)
- Foxd3 (forkhead box D3)
- Hmga2 (high mobility group AT-hook 2)
- Zscan4d (zinc finger and SCAN domain containing 4D)
- Taf8 (TATA-box binding protein associated factor 8)
- Sall4 (spalt like transcription factor 4)
- Gjb4 (gap junction protein, beta 4)
- Hhex (hematopoietically expressed homeobox)
- Lmna (lamin A)
- Smad4 (SMAD family member 4)
- Il6st (interleukin 6 signal transducer)
- Smad1 (SMAD family member 1)
- Pecam1 (platelet/endothelial cell adhesion molecule 1)
- Fut4 (fucosyltransferase 4)
- Nacc1 (nucleus accumbens associated 1, BEN and BTB (POZ) domain containing)
- Piwil4 (piwi-like RNA-mediated gene silencing 4)

Other markers (20):
- Dppa5a (developmental pluripotency associated 5A)
- Pcgf2 (polycomb group ring finger 2)
- Myc (Myc proto-oncogene, bHLH transcription factor)
- Abcg2 (ATP binding cassette subfamily G member 2 (Junior blood group))
- Zscan10 (zinc finger and SCAN domain containing 10)
- Ano6 (anoctamin 6)
- Itga4 (integrin alpha 4)
- Fzd1 (frizzled class receptor 1)
- Podxl (podocalyxin-like)
- Bnip3 (BCL2/adenovirus E1B interacting protein 3)
- Pitx2 (paired-like homeodomain transcription factor 2)
- Cdk8 (cyclin dependent kinase 8)
- Prdm5 (PR domain containing 5)
- Slc46a2 (solute carrier family 46, member 2)
- Kcnip3 (Kv channel interacting protein 3, calsenilin)
- Zic1 (zinc finger protein of the cerebellum 1)
- Bcl3 (B cell leukemia/lymphoma 3)
- Gal (galanin and GMAP prepropeptide)
- Hoxb5 (homeobox B5)
- Sumo2 (small ubiquitin-like modifier 2)
